Organism: Mus musculus
Source: Mouse Genome Informatics, Mammalian Phenotype annotations of single-gene genotypes

Genes whose perturbation gives this phenotype (1):
- Hip1 (huntingtin interacting protein 1): Hip1<tm5.1(HIP1)Tsr>/Hip1<tm5.1(HIP1)Tsr> PMID:30224518

Phenotype: decreased phosphocholine level
less than the normal amount of the phosphate of choline an intermediate in the synthesis of phosphatidylcholine
Identifier: MP:0021127
Synonyms: reduced N,N,N-trimethyl-2-(phosphonooxy)ethanaminium level
Parent terms: is a decreased phosphate level; is a abnormal phosphocholine level
